PIBF1 (Homo sapiens): relations recorded in curated interaction databases

PIBF1 interacts with AGBL4 (BioGRID) [PMID 36674791]; AHI1 (IntAct/BioGRID) [PMID 27173435]; ALAS1 (BioGRID) [PMID 32296183]; AMOT (BioGRID) [PMID 32296183, 34079125]; AMOTL2 (BioGRID) [PMID 32296183]; ANAPC2 (BioGRID) [PMID 34079125]; ANKRD23 (BioGRID) [PMID 32296183]; ANKRD28 (BioGRID) [PMID 32296183]; APP (BioGRID) [PMID 21832049]; ARHGAP45 (BioGRID) [PMID 32296183]; ARID5A (BioGRID) [PMID 32296183]; ATP2B2 (IntAct/BioGRID) [PMID 27173435]; BFSP1 (BioGRID) [PMID 33961781]; BICD1 (BioGRID) [PMID 28718761]; BICD2 (BioGRID) [PMID 28718761]; BORA (IntAct/BioGRID) [PMID 26496610]; BORCS6 (IntAct/BioGRID) [PMID 26186194, 28514442, 33961781, 34079125]; C2CD6 (BioGRID) [PMID 32296183]; C7orf57 (BioGRID) [PMID 32296183]; CARD10 (BioGRID) [PMID 32296183]; CARD9 (BioGRID) [PMID 32296183]; CBX8 (BioGRID) [PMID 32296183]; CCDC13 (IntAct/BioGRID) [PMID 24816561, 32296183]; CCDC136 (BioGRID) [PMID 32296183]; CCDC138 (BioGRID) [PMID 32296183].
PIBF1 interacts with CCDC14 (IntAct/DIP/BioGRID) [PMID 24613305, 26297806, 26496610, 34079125]; CCHCR1 (BioGRID) [PMID 32296183]; CDC37 (BioGRID) [PMID 32296183]; CDK18 (BioGRID) [PMID 32296183]; CDK5RAP2 (BioGRID) [PMID 34079125]; CDKN2A (HPRD) [PMID 12154087]; CEP120 (IntAct/BioGRID) [PMID 26638075]; CEP128 (IntAct/BioGRID) [PMID 26638075]; CEP131 (IntAct/DIP/BioGRID) [PMID 26297806, 27173435]; CEP135 (IntAct/BioGRID) [PMID 26496610, 26638075, 27107012, 34079125]; CEP162 (IntAct/BioGRID) [PMID 26638075]; CEP19 (BioGRID) [PMID 32296183]; CEP290 (IntAct/BioGRID) [PMID 26638075]; CEP43 (IntAct/BioGRID) [PMID 26496610]; CEP63 (IntAct/DIP/BioGRID) [PMID 24613305, 26297806, 26638075, 32296183, 35709258]; CEP70 (IntAct/BioGRID) [PMID 27107012]; CEP72 (DIP) [PMID 26297806]; CEP89 (IntAct/BioGRID) [PMID 26638075]; CFAP53 (BioGRID) [PMID 32296183]; CIT (BioGRID) [PMID 33961781]; CNTRL (IntAct/BioGRID) [PMID 26638075]; CPNE2 (IntAct/BioGRID) [PMID 28514442, 33961781]; CWF19L2 (BioGRID) [PMID 32296183]; CYLD (BioGRID) [PMID 31067453]; DAXX (BioGRID) [PMID 32296183].
PIBF1 interacts with DCTN2 (DIP) [PMID 26297806]; DISC1 (BioGRID) [PMID 32296183]; DMAP1 (BioGRID) [PMID 32296183]; DNAJB13 (BioGRID) [PMID 32296183, 33957083]; EEA1 (IntAct/BioGRID) [PMID 27173435]; EFHC2 (BioGRID) [PMID 32296183]; ENKD1 (BioGRID) [PMID 32296183]; EXOC3 (IntAct/BioGRID) [PMID 28514442, 33961781]; FAM120C (BioGRID) [PMID 29395067]; FAM161A (BioGRID) [PMID 32296183]; FAM184A (BioGRID) [PMID 33957083]; FAM50B (BioGRID) [PMID 32296183]; FAM53B (BioGRID) [PMID 27173435]; FILIP1 (BioGRID) [PMID 33961781]; FXR1 (DIP) [PMID 26297806]; GMCL1 (BioGRID) [PMID 32296183]; GOLGA1 (BioGRID) [PMID 34079125]; GOLGA2 (BioGRID) [PMID 32296183]; GPKOW (BioGRID) [PMID 32296183]; GRIPAP1 (BioGRID) [PMID 32296183]; GTF2IRD1 (BioGRID) [PMID 33961781]; HAUS1 (IntAct/BioGRID) [PMID 27107012]; HOMEZ (BioGRID) [PMID 32296183]; HOOK2 (IntAct) [PMID 34882091]; HTT (IntAct) [PMID 17500595].
PIBF1 interacts with IGFN1 (BioGRID) [PMID 32296183]; IL4R (IntAct) [PMID 25218441]; INSYN1 (BioGRID) [PMID 33961781]; ITPKB (IntAct/BioGRID) [PMID 26496610]; KANK2 (BioGRID) [PMID 32296183]; KATNBL1 (BioGRID) [PMID 32296183]; KIAA0753 (IntAct/DIP/BioGRID) [PMID 24613305, 26297806, 26638075]; KIF7 (IntAct/BioGRID) [PMID 26496610]; KIF9 (BioGRID) [PMID 32296183]; KIFC3 (BioGRID) [PMID 32296183]; KLHL2 (BioGRID) [PMID 32296183]; KRT18 (BioGRID) [PMID 34079125]; KRT19 (BioGRID) [PMID 34079125]; KRT37 (BioGRID) [PMID 33961781]; KRT38 (BioGRID) [PMID 33961781]; KRT8 (BioGRID) [PMID 34079125]; KRT83 (BioGRID) [PMID 33961781]; LARP1B (BioGRID) [PMID 32296183]; LCA5 (IntAct/BioGRID) [PMID 26638075]; LMNB2 (BioGRID) [PMID 32296183]; LMO3 (HPRD) [PMID 16189514]; LRRCC1 (IntAct/BioGRID) [PMID 28514442, 33961781]; LZTS1 (BioGRID) [PMID 32296183]; MAD1L1 (BioGRID) [PMID 32296183]; MAP3K2 (BioGRID) [PMID 20936779].
PIBF1 interacts with MAPRE1 (IntAct/BioGRID) [PMID 26496610, 35271311]; MCRS1 (BioGRID) [PMID 32296183]; MDFI (BioGRID) [PMID 32296183]; MED29 (BioGRID) [PMID 33961781]; MED4 (IntAct/BioGRID) [PMID 25281560]; MFAP1 (BioGRID) [PMID 32296183]; MIB1 (BioGRID) [PMID 31462741]; MORF4L1 (IntAct/BioGRID) [PMID 27107012, 32296183]; MORF4L2 (BioGRID) [PMID 32296183]; MTUS2 (BioGRID) [PMID 32296183]; NDC80 (BioGRID) [PMID 34079125]; NEBL (BioGRID) [PMID 32296183]; NHERF2 (IntAct/BioGRID) [PMID 27173435]; NHLRC2 (BioGRID) [PMID 31594818]; NIN (IntAct/BioGRID) [PMID 26638075, 28718761]; NINL (BioGRID) [PMID 28718761]; NTRK1 (BioGRID) [PMID 25921289]; NXF1 (BioGRID) [PMID 22658674]; ODF2 (IntAct/BioGRID) [PMID 26638075, 33961781]; OFD1 (IntAct/BioGRID) [PMID 26496610, 26638075]; PCM1 (IntAct/DIP/BioGRID) [PMID 26297806, 26638075, 34079125]; PCNT (IntAct/BioGRID) [PMID 26496610, 34079125]; PEX14 (BioGRID) [PMID 34079125]; PHF1 (BioGRID) [PMID 32296183]; PICK1 (BioGRID) [PMID 32296183].
PIBF1 interacts with PIK3R3 (BioGRID) [PMID 33961781]; PKP2 (BioGRID) [PMID 32296183]; PLEKHA7 (BioGRID) [PMID 32296183]; PLK4 (IntAct) [PMID 27107012]; POC5 (IntAct/BioGRID) [PMID 26638075]; POLDIP3 (BioGRID) [PMID 32296183]; POU6F2 (BioGRID) [PMID 32296183]; PPP1R18 (BioGRID) [PMID 32296183]; PPP1R21 (BioGRID) [PMID 26186194]; PRKN (BioGRID) [PMID 35256949]; PRPF18 (BioGRID) [PMID 32296183]; PTPN21 (BioGRID) [PMID 32296183]; PTPN22 (IntAct/BioGRID) [PMID 27880917]; PTPRQ (IntAct) [PMID 27173435]; RAB11FIP2 (BioGRID) [PMID 32296183]; RBM11 (BioGRID) [PMID 32296183]; RBM48 (BioGRID) [PMID 32296183]; RET (BioGRID) [PMID 26638075, 34079125]; RNF151 (BioGRID) [PMID 32296183]; RNF169 (BioGRID) [PMID 32296183]; RSPH14 (BioGRID) [PMID 32296183]; RYBP (IntAct/BioGRID) [PMID 34316702]; SASS6 (IntAct/BioGRID) [PMID 26638075, 34079125]; SAV1 (IntAct/BioGRID) [PMID 24255178]; SCNM1 (BioGRID) [PMID 32296183].
PIBF1 interacts with SHMT2 (BioGRID) [PMID 22658674]; SLC25A41 (IntAct/BioGRID) [PMID 26186194, 28514442, 33961781]; SLU7 (BioGRID) [PMID 32296183]; SNX27 (IntAct/BioGRID) [PMID 27173435]; SORBS3 (BioGRID) [PMID 32296183]; SPAG5 (DIP) [PMID 26297806]; SPATA18 (BioGRID) [PMID 32296183]; SPICE1 (IntAct/BioGRID) [PMID 26638075]; SQSTM1 (BioGRID) [PMID 30581152]; SSX2IP (IntAct/BioGRID) [PMID 26638075]; STEEP1 (BioGRID) [PMID 32296183]; STIL (BioGRID) [PMID 34079125]; SYT17 (BioGRID) [PMID 32296183]; TAF11 (BIND) [PMID 9695952]; TAX1BP1 (BioGRID) [PMID 32296183]; TCEA2 (BioGRID) [PMID 32296183]; TDRD3 (BioGRID) [PMID 29395067]; TFIP11 (BioGRID) [PMID 32296183]; TNFAIP3 (BioGRID) [PMID 32296183]; TNIP1 (BioGRID) [PMID 32296183]; TNIP3 (BioGRID) [PMID 32296183]; TNRC6B (BioGRID) [PMID 29395067]; TP53BP2 (BioGRID) [PMID 32296183]; TPTE2 (IntAct/BioGRID) [PMID 27880917]; TRAF2 (BioGRID) [PMID 32296183].
PIBF1 interacts with TRAF5 (BioGRID) [PMID 32296183]; TRIM27 (BioGRID) [PMID 32296183]; TRIM37 (BioGRID) [PMID 32908313]; TSGA10 (BioGRID) [PMID 32296183]; TSHZ2 (BioGRID) [PMID 32296183]; TSHZ3 (BioGRID) [PMID 32296183]; TSNAXIP1 (IntAct/BioGRID) [PMID 28514442, 33961781]; TXLNA (BioGRID) [PMID 33961781]; TXNDC2 (BioGRID) [PMID 33961781]; UNC45A (BioGRID) [PMID 32296183]; USP15 (BioGRID) [PMID 32296183]; USP2 (BioGRID) [PMID 32296183]; USP24 (BioGRID) [PMID 33961781]; UTP14C (BioGRID) [PMID 32296183]; VAT1L (IntAct/BioGRID) [PMID 28514442, 33961781]; VIRMA (BioGRID) [PMID 29507755]; VPS33A (BioGRID) [PMID 29778605]; VPS33B (BioGRID) [PMID 29778605]; WDR62 (DIP) [PMID 26297806]; WHAMMP3 (BioGRID) [PMID 33961781]; XIAP (BioGRID) [PMID 32296183]; YWHAB (IntAct/BioGRID) [PMID 36931259]; YWHAG (IntAct/BioGRID) [PMID 36931259]; YWHAH (IntAct/BioGRID) [PMID 36931259]; ZBTB16 (BioGRID) [PMID 32296183].
PIBF1 interacts with ZBTB4 (BioGRID) [PMID 32296183]; ZC2HC1C (BioGRID) [PMID 32296183]; ZFC3H1 (BioGRID) [PMID 32296183]; ZFHX3 (BioGRID) [PMID 32296183]; ZNF250 (BioGRID) [PMID 32296183]; ZNF35 (BioGRID) [PMID 32296183]; ZNF365 (BioGRID) [PMID 33961781]; ZNF438 (BioGRID) [PMID 32296183]; ZNF620 (BioGRID) [PMID 32296183]; ZNF774 (BioGRID) [PMID 32296183].